Organism: Gallus gallus
Source: Gene Ontology annotations
Aspect: cellular component
Evidence codes: IEA electronic annotation

Genes annotated directly (1):
- ITGB2: part of, IEA

GO term: integrin alphaD-beta2 complex
An integrin complex that comprises one alphaD subunit and one beta2 subunit.
Identifier: GO:0034690
Synonyms: alphaD-beta2 integrin complex
Parent terms: is a integrin complex
